Organism: Homo sapiens
Source: Gene Ontology annotations
Aspect: cellular component
Evidence codes: EXP inferred from experiment; IBA biological aspect of ancestor; IDA direct assay; IEA electronic annotation; IPI physical interaction

Genes annotated directly (3):
- TSC1 (TSC complex subunit 1): is active in, EXP PMID:26893383 | part of, IDA PMID:12172553; IDA PMID:12842888; IDA PMID:12906785; IPI PMID:22795129; 4 more
- TBC1D7 (TBC1 domain family member 7): part of, IPI PMID:22795129; IDA PMID:24529379; IDA PMID:33436626; IBA
- TSC2 (TSC complex subunit 2): part of, IDA PMID:12172553; IDA PMID:12842888; IDA PMID:12906785; IPI PMID:22795129; 5 more

GO term: TSC1-TSC2 complex
A protein complex consisting of at least tumerin and hamartin; its formation may regulate hamartin homomultimer formation. The complex acts as a GTPase activating protein (GAP) for the small GTPase (Rheb), and inhibits the TOR signaling pathway.
Identifier: GO:0033596
Synonyms: tuberin-hamartin complex; tuberous sclerosis complex
Parent terms: is a protein-containing complex; part of cytosol
